# Encephalomyelitis, Autoimmune, Experimental

Organism: Homo sapiens
Source: Comparative Toxicogenomics Database

Marker or mechanism genes (10):
- CBLB (Cbl proto-oncogene B): PMID 20453840
- ERN1 (endoplasmic reticulum to nucleus signaling 1): PMID 30661753
- FOXO3 (forkhead box O3): PMID 27742544
- MBP (myelin basic protein): PMID 11501064, 15159442, 17884951, 24070732
- MOG (myelin oligodendrocyte glycoprotein): PMID 12904460, 16931536, 17654737, 17728465, 18566399
- NFE2L2 (NFE2 like bZIP transcription factor 2): PMID 19910389
- PLP1 (proteolipid protein 1): PMID 21068375
- PPARA (peroxisome proliferator activated receptor alpha): PMID 17261635
- SIGMAR1 (sigma receptor chaperone 1): PMID 30661753
- XBP1 (X-box binding protein 1): PMID 30661753

Therapeutic target genes (2):
- SIRT1 (sirtuin 1): PMID 23547115
- EPO (erythropoietin): PMID 18382691

Identifier: MESH:D004681
